ABalapapa
Caenorhabditis elegans, WormBase anatomy annotations

embryonic cell

Identifier: WBbt:0006314
Parent terms: is a embryonic cell

Genes expressed here (5):
- egl-18 (Putative transcription factor egl-18): WBPaper00004833
- elt-6 (Transcription factor elt-6): WBPaper00040986; WBPaper00004833
- hcp-3 (Histone H3-like centromeric protein hcp-3): uncertain, WBPaper00005281
- ceh-28 (Homeobox protein ceh-28): WBPaper00031358
- hlh-2 (Helix-loop-helix protein hlh-2): WBPaper00002826

Genes expressed here: WBPaper00040986 (27):
- C25D7.10 (TPT domain-containing protein)
- cdc-5L (Cell division cycle 5-like protein)
- ceh-21 (Homeobox protein ceh-21)
- ceh-41 (Homeobox domain-containing protein)
- ceh-43 (Homeobox domain-containing protein;Homeobox protein ceh-43)
- cnd-1 (Neurogenic differentiation factor 1)
- dhhc-10 (Palmitoyltransferase)
- die-1 (C2H2-type domain-containing protein)
- dpl-1 (Transcription factor dpl-1)
- dsl-1 (Delta-like protein dsl-1)
- egl-27 (Egg-laying defective protein 27;GATA-type domain-containing protein)
- elt-1 (GATA-type domain-containing protein;Transcription factor elt-1)
- lin-26 (Transcription factor lin-26)
- lin-32 (Protein lin-32)
- moe-3 (CCCH-type zinc finger protein moe-3)
- myrf-2 (Myelin regulatory factor homolog 2, N-terminal)
- nfyb-1 (Nuclear transcription factor Y subunit nfyb-1)
- pbrm-1 (Bromo domain-containing protein;HMG box domain-containing protein)
- pgp-3 (Multidrug resistance protein pgp-3)
- R144.3 (C2H2-type domain-containing protein)
- rbm-26 (C3H1-type domain-containing protein;RRM domain-containing protein)
- ref-2 (Zinc finger transcription factor ref-2)
- saeg-2 (Suppressor of activated egl-4 protein 2)
- sma-9 (Transcription factor sma-9)
- sup-37 (C2H2-type domain-containing protein)
- swsn-7 (ARID domain-containing protein;SWI/SNF chromatin remodeling complex subunit swsn-7)
- T22C8.3 (C2H2-type domain-containing protein)
